Transcription factor: MEF2D (myocyte enhancer factor 2D)
Species: Homo sapiens
Database: ChEA3 tissue library, skin
Content: genes co-expressed with the factor in samples of this tissue

Co-expressed genes (300):
NCOR2, WDTC1, CIC, MAPKAPK2, SKI, BCL9L, SAMD4B, PTPN23, DLGAP4, FBRS, MARK4, LRP10, PACS1, CLPTM1, MGRN1, ZNF865, PPP1R9B, CDC42BPB, RAI1, ATP6V0C, FURIN, ZER1, INF2, RELA, DVL3,
ATN1, AP2A1, RARA, WASF2, REXO1, PNPLA2, VPS37C, CTDSP2, RAB11FIP5, CAMTA2, DAPK3, TNRC18, GRINA, ZSWIM8, PPP1R18, CRTC2, POLR2A, NDST1, HDAC5, ZFAND3, LAMP1, MAPRE3, AKT2, TNFRSF1A, CSNK1D,
TSC22D4, TLE5, GNAI2, PLXNB2, MED15, RAB11B, AP2A2, ARHGDIA, RIPOR1, PLEKHM2, SUPT6H, PPP6R1, CYB5R3, WBP2, SORBS3, SCAF1, TOLLIP, FZR1, MAPK7, PEA15, GNA11, NFIC, WIZ, NUCB1, TBC1D9B,
TMEM259, CNOT3, MAP4, SYVN1, MAFK, GBF1, GRN, RAB5C, TBC1D10A, PKD1, SUN2, DNM2, TMEM184B, RAB35, PINK1, MGAT1, ADD1, SLC38A10, CCDC9, ANKRD52, MMP14, ARHGEF2, PPP1R12C, NFIX, MAP7D1,
ZMIZ2, TOM1L2, ATG9A, MRTFA, EPN1, ERF, SIN3B, MLLT1, TMEM127, MTSS2, PIEZO1, SEC16A, PLEKHM1, MAFG, SDF4, ZC3H3, MAP2K7, LZTS2, TOM1, ARHGAP35, RIN3, GSK3A, LMNA, MGAT4B, HSF1,
AP5Z1, RNPEPL1, TGFB1, MBD6, EVI5L, CHPF, HGS, PIP5K1C, SBF1, SNX33, ARHGAP23, CHD3, STIM1, BAG6, ITPRIP, GNB1, CD81, USP20, AKT1S1, GNB2, PCDHGC3, STAT6, ATXN2L, CDIPT, DAB2IP,
SH3BP5L, OSBPL5, ZNF316, ZBTB45, ZDHHC5, SLC12A4, SCAMP4, CHMP4B, OTUD5, CNOT12, FHIP2B, ABL1, ELF4, CLIP2, MLXIP, ZMIZ1, ZNF592, MARK2, SRC, RP11-1212A22.1, RPTOR, ACTN4, RAB1B, DLST, POM121C,
PIK3R2, KMT2D, NR1D1, SCYL1, MPRIP, CDC42EP1, HNRNPUL2-BSCL2, KDM6B, MAP1LC3A, GNAS, ABCA2, ATXN7L3, ZDHHC1, ULK1, CIZ1, KLF16, MAN2B2, PPP2R5B, TFE3, USF2, USP36, RAPGEF1, TICAM1, CEP170B, TESK1,
HSPG2, TAOK2, LEMD2, OGDH, STARD3, CORO1B, PRKACA, PKD1P1, THRA, EML3, GIT1, SRCAP, MXD4, GAK, CTDSP1, UPF1, FKBP8, RP11-958N24.1, PPARD, SZRD1, RAB11FIP3, IQSEC1, LAMB2, MED16, UBE2Z,
SBNO2, CHPF2, SH3PXD2A, HGSNAT, LRP1, DMPK, SPSB1, ARL8A, RXRB, RNH1, EHBP1L1, NIBAN2, KDM4B, DYRK1B, TTC7A, BTBD2, KMT2B, KLF13, BCAR1, RRBP1, FAM219A, CASKIN2, QSOX1, PCNX3, P4HB,
HDAC10, UBXN6, RP11-603B24.2, LDB1, ZNF777, EEIG1, GPC1, SCAMP2, MIDN, ANAPC2, MYO1C, PLD3, TPCN1, UBALD1, GAS2L1, SYMPK, OS9, PML, RPL28, LTBP3, VAC14, CTIF, ZNF653, SELENON, PLXND1,
INPPL1, PLBD2, SEPTIN9, MTCL2, ZNF598, EHD2, KLC1, CD151, ABHD17A, TBKBP1, ARHGEF1, PCDHGB7, SCARF2, TRIM3, KIFC3, ANXA11, KDM5C, HDAC7, SUPT5H, AEBP1, TNK2, EXOC7, KIRREL1, SLC39A13, TRIM8
